PMC6503873-aging-11-101904-s002.xlsx-Y Vs O ECC-Common Down-regulated
Homo sapiens, Enrichr library Rummagene signatures

Study: PMC6503873
Set type: gene sets mined from supplementary tables of open-access papers
Resource: https://rummagene.com/

Labelled down (68):
ACVR2B, AMER1, ANGPT1, AQP4, ART1, CA4, CEBPB, CEP85, CHRNA10, CIART, CNST, CTAGE1, CTAGE15, CTAGE4, CTAGE6, CTAGE8, CTAGE9, DBP, DIXDC1, DUSP7, ENPP5, EXD2, GAB1, GPRC5C, H6PD,
HLF, HOXA11, IKZF2, KBTBD13, LDB1, LGALSL, LGR5, LRRC14B, MACO1, MIA2, MOB3B, NDRG3, NFKBIA, NR1D2, NR3C2, PER1, PER3, PITX3, PLCL2, PLEKHF1, PRR12, PTER, RBL1, RMI1, SCN2B,
SESN1, SGPL1, SIX1, SLC12A2, SLC27A1, SLC38A3, SLC7A8, SOS1, TCF15, TEF, TENT5C, TMEM131, TOB2, TSC22D3, VSIG10, WBP1L, ZDBF2, ZMYND8
